Organism: Homo sapiens
Source: ChEA3 tissue library, lung
Content: genes co-expressed with the factor in samples of this tissue

Co-expressed genes (300):
SCAF1, KHSRP, CARM1, GNA11, ZDHHC8, NACC1, PIK3R2, AP3D1, TCF3, ARHGDIA, BAG6, FBXL19, TNPO2, RABL6, EIF4G1, AP2A1, PRKACA, CIZ1, MLLT1, BTBD2, MEX3D, PRRC2A, TTYH3, PCNX3, KLF16,
LLGL1, REXO1, ZNF598, PRR12, CAPN15, ATAD3A, NLGN2, LARP1, ATXN2L, PLCB3, GNB2, ZNF768, UPF1, TBC1D10B, BCL9L, BCAR1, ZNF512B, CHERP, TMEM201, EVI5L, ZNF865, SCRIB, SPINDOC, NELFB, UBA1,
RAVER1, CIC, HCFC1, ANKRD52, NT5DC2, INTS1, ZC3H7B, ZNF777, KLC2, PRR22, ATN1, HIRA, FGD1, ZBTB12, SBF1, CEP170B, PLPPR2, TRIP6, TOR4A, FBRS, LASP1, DVL1, SETD1A, SOX12, RNF40,
CENPB, GATAD2A, HNRNPUL2-BSCL2, CTB-50L17.10, CNOT3, SLC2A4RG, TRAF7, GPRIN1, TEAD3, ZC3H18, SCYL1, SMARCA4, GANAB, SAMD1, MTA1, RBM15B, ZNF703, MGAT4B, RAI1, SYDE1, YKT6, U2AF2, NIBAN2, FGFRL1, SEC61A1,
ZNF358, REPIN1, LMNB2, MBD3, SDF4, UBQLN4, MAST2, TMEM184B, AKT1S1, RAB35, SMPD4, SGTA, TEX261, EPN1, FSCN1, MAZ, PTMS, ATXN7L3, MYPOP, VASN, PTBP1, PIEZO1, GIPC1, ERCC2, MEN1,
SLC39A7, FBRSL1, LMF2, KLHL17, SMARCD1, RHBDF1, SAMD4B, HOMER3, CHPF, HDLBP, ILF3, SH3BP4, SEC16A, MEGF8, TELO2, SLC25A22, ARHGAP23, SENP3, KDM5C, RANGAP1, RPS6KA4, PSMD2, VARS1, AP1S1, RFNG,
MARVELD1, ANAPC2, ZMYND19, YBX1, MAP7D1, ABL1, TTLL12, LSM14B, CHPF2, HNRNPL, UBALD1, CHST14, BRPF3, PPP1R14B, UBFD1, LRFN4, MARK4, PLXNA1, RPUSD1, STRN4, ANO8, KIF7, PGAP6, RAB11FIP3, VAV2,
ZNF787, LRRC59, DBNDD1, ENTREP3, PTPA, DLG5, PRPF19, PELP1, ELK1, NR2F6, SMARCB1, CANT1, NOMO1, ENTR1, TMEM250, POM121, SLC27A4, HNRNPA0, CDK16, SZRD1, MICALL1, PABPC4, SCARF2, TUBB, KMT2B,
GCN1, FZD2, FAM219A, EEF2, MED22, DIRAS1, GPC1, TSLIG3A, MIER2, TPRN, SH3BP5L, UBXN6, SLC35B2, OCRL, MTA2, CDC42EP1, POFUT2, CTDNEP1, DCTN1, YWHAG, EIF3C, DOT1L, MED25, MAP4K4, PRRC2B,
NCOR2, DMPK, ICMT, TMEM132A, CCAR2, DLST, SUPT6H, PLOD3, CLPTM1, GSK3A, MAP4, ZNF205, DVL3, ANKS6, GNB1, NAT14, TSSK5P, CLUH, PCGF2, SMTN, TPD52L2, IRAK1, FLNC, FAM171A2, RBM10,
P4HB, PEA15, ABHD16B, FAM234A, CERS1, INPPL1, TRIM28, GTF2F1, CPSF1, FAAP100, PPP6R1, BRD4, TRAM2, RHBDL1, GNA12, TBKBP1, FOXK2, FAM168B, ZNF282, ATP13A1, CHAF1A, CDC42BPB, DAP, UBE2Q1, AGRN,
TAOK2, SRM, STK11, GDF1, NPR2, GMEB2, TBC1D9B, MTSS2, TSPAN17, HNRNPUL1, DLG4, DBN1, IPO13, SF3A2, TBC1D16, NUP188, POMGNT1, GJD3, DLGAP4, SCRN1, STK25, CDR2L, PES1, MFGE8, PIP5K1C

Transcription factor: WIZ (WIZ zinc finger)
